Organism: Mus musculus
Source: miEAA, GO Annotations indirect mature

microRNAs (13):
mmu-miR-297b-3p, mmu-miR-466n-3p, mmu-miR-466d-3p, mmu-miR-378a-3p, mmu-miR-340-5p, mmu-miR-155-5p, mmu-miR-467g, mmu-miR-466a-3p, mmu-miR-466e-3p, mmu-miR-467f, mmu-miR-136-5p, mmu-miR-15a-5p, mmu-miR-669m-3p

microRNA set: response to epidermal growth factor (GO:0070849)
